Relations of Homo sapiens L3MBTL3 in curated interaction databases, through Pathway Commons

L3MBTL3 interacts with APEX1 (BioGRID) [PMID 28986522]; ASB6 (IntAct/BioGRID) [PMID 25416956]; ATXN1 (IntAct) [PMID 32814053]; BACE2 (BioGRID) [PMID 33961781]; BANP (IntAct/BioGRID) [PMID 25416956, 26871637, 31515488]; BYSL (IntAct/BioGRID) [PMID 25416956, 32296183]; C1QTNF4 (IntAct/BioGRID) [PMID 32296183]; CDC14B (IntAct/BioGRID) [PMID 27880917]; CENPA (BioGRID) [PMID 34079125]; COIL (BioGRID) [PMID 34079125]; CPVL (IntAct/BioGRID) [PMID 27705803]; CRLF3 (IntAct/BioGRID) [PMID 32296183]; CSNK2B (BioGRID) [PMID 35271311]; CTNNB1 (IntAct) [PMID 20195357]; CUL3 (BioGRID) [PMID 35563538]; DCAF5 (IntAct/BioGRID) [PMID 29691401]; DCTN1 (IntAct) [PMID 32814053]; DDB1 (IntAct/BioGRID) [PMID 29691401]; DEF6 (IntAct/BioGRID) [PMID 32296183]; DNMT1 (IntAct/BioGRID) [PMID 29691401]; DPPA4 (IntAct/BioGRID) [PMID 26186194, 28514442, 33961781]; DTX2 (BioGRID) [PMID 35198878]; E2F1 (IntAct/DIP/BioGRID) [PMID 17517653, 29691401]; E2F2 (IntAct/DIP) [PMID 17517653]; E2F3 (IntAct/DIP) [PMID 17517653, 22157815].
L3MBTL3 interacts with E2F4 (IntAct/DIP) [PMID 17517653]; E2F6 (IntAct/DIP) [PMID 17517653]; ELF2 (IntAct/BioGRID) [PMID 35140242]; EZH2 (BioGRID) [PMID 27634302]; FEV (IntAct/BioGRID) [PMID 35140242]; FLAD1 (IntAct/BioGRID) [PMID 32296183]; FNDC3B (IntAct/BioGRID) [PMID 32296183]; FXR2 (IntAct/BioGRID) [PMID 21653829]; GAS8 (IntAct/BioGRID) [PMID 32296183]; GRHL1 (IntAct) [PMID 35013237]; H2BC10 (IntAct/BioGRID) [PMID 25281560, 34079125]; H2BC21 (BioGRID) [PMID 35271311]; H2BC4 (IntAct/BioGRID) [PMID 25281560, 34079125]; H2BC6 (IntAct/BioGRID) [PMID 25281560, 34079125]; H2BC7 (IntAct/BioGRID) [PMID 25281560, 34079125]; H2BC8 (IntAct/BioGRID) [PMID 25281560, 34079125]; H3C1 (IntAct/BioGRID) [PMID 29568061, 33097091]; H3C10 (IntAct/BioGRID) [PMID 29568061, 33097091]; H3C11 (IntAct/BioGRID) [PMID 29568061, 33097091]; H3C12 (IntAct/BioGRID) [PMID 29568061, 33097091]; H3C2 (IntAct/BioGRID) [PMID 29568061, 33097091]; H3C3 (IntAct/BioGRID) [PMID 29568061, 33097091]; H3C4 (IntAct/BioGRID) [PMID 29568061, 33097091]; H3C6 (IntAct/BioGRID) [PMID 29568061, 33097091]; H3C7 (IntAct/BioGRID) [PMID 29568061, 33097091].
L3MBTL3 interacts with H3C8 (IntAct/BioGRID) [PMID 29568061, 33097091]; H4C1 (BioGRID) [PMID 30804502]; H4C11 (BioGRID) [PMID 30804502]; H4C12 (BioGRID) [PMID 30804502]; H4C13 (BioGRID) [PMID 30804502]; H4C14 (BioGRID) [PMID 30804502]; H4C15 (BioGRID) [PMID 30804502]; H4C16 (BioGRID) [PMID 30804502]; H4C2 (BioGRID) [PMID 30804502]; H4C3 (BioGRID) [PMID 30804502]; H4C4 (BioGRID) [PMID 30804502]; H4C5 (BioGRID) [PMID 30804502]; H4C6 (BioGRID) [PMID 30804502]; H4C8 (BioGRID) [PMID 30804502]; H4C9 (BioGRID) [PMID 30804502]; HDAC1 (BioGRID) [PMID 35271311]; HDAC2 (BioGRID) [PMID 35271311]; HECW2 (BioGRID) [PMID 24163370]; HNF4A (IntAct/BioGRID) [PMID 35140242]; HNRNPCL2 (BioGRID) [PMID 33961781]; HSF2BP (IntAct/BioGRID) [PMID 32296183, 33961781]; HTT (IntAct) [PMID 32814053]; IL16 (IntAct/BioGRID) [PMID 32296183]; KANK2 (IntAct/BioGRID) [PMID 32296183]; KDM1A (IntAct/BioGRID) [PMID 23455924, 24981860, 34079125, 34709266].
L3MBTL3 interacts with KLF12 (IntAct/BioGRID) [PMID 35140242]; KLF16 (IntAct/BioGRID) [PMID 35140242]; KLF8 (IntAct/BioGRID) [PMID 35140242]; L3MBTL4 (IntAct/BioGRID) [PMID 24981860, 27705803]; LHX2 (IntAct/BioGRID) [PMID 35140242]; LIG1 (BioGRID) [PMID 33097091]; LMO4 (IntAct/BioGRID) [PMID 32296183]; LRRK2 (BioGRID) [PMID 19001729]; LSM4 (IntAct/BioGRID) [PMID 25416956]; LZTR1 (IntAct/BioGRID) [PMID 20211142]; MAPK3 (IntAct/BioGRID) [PMID 24722188]; MAPK9 (IntAct/BioGRID) [PMID 25416956, 32296183]; MFAP1 (IntAct/BioGRID) [PMID 32296183]; MORF4L1 (IntAct/BioGRID) [PMID 25416956, 32296183]; MORF4L2 (IntAct/BioGRID) [PMID 25416956, 32296183]; MYC (BioGRID) [PMID 30415952]; NDUFA13 (IntAct/BioGRID) [PMID 26496610]; NFIX (IntAct/BioGRID) [PMID 35140242]; NGB (IntAct/BioGRID) [PMID 25416956, 32296183]; NHLH1 (IntAct/BioGRID) [PMID 35140242]; NRF1 (IntAct/BioGRID) [PMID 32296183]; NTAQ1 (IntAct/BioGRID) [PMID 32296183]; OAZ3 (IntAct/BioGRID) [PMID 25416956]; P4HA1 (IntAct/BioGRID) [PMID 27705803, 33961781]; PAX6 (IntAct/BioGRID) [PMID 35140242].
L3MBTL3 interacts with PDE6G (IntAct/BioGRID) [PMID 25416956]; PHC2 (IntAct/BioGRID) [PMID 21516116, 25416956]; PHF21A (IntAct/BioGRID) [PMID 32296183, 34709266]; PIK3R3 (IntAct/BioGRID) [PMID 25416956, 31515488, 32296183]; PLEKHF1 (IntAct/BioGRID) [PMID 25416956, 32296183]; PLEKHF2 (IntAct/BioGRID) [PMID 25416956, 32296183]; PLOD3 (IntAct/BioGRID) [PMID 32296183]; PML (BioGRID) [PMID 34795231]; POLR2L (IntAct/BioGRID) [PMID 25416956]; PPP2CA (IntAct/BioGRID) [PMID 32296183]; PPP2CB (IntAct/BioGRID) [PMID 27705803]; PRKAA1 (IntAct/BioGRID) [PMID 25416956]; PRKAA2 (IntAct/BioGRID) [PMID 21516116, 25416956, 32296183]; PRMT2 (IntAct/BioGRID) [PMID 26186194, 28514442, 33961781]; PTPN14 (IntAct) [PMID 22810586]; PTX3 (BioGRID) [PMID 33961781]; RAC1 (IntAct) [PMID 32814053]; RBPJ (IntAct/BioGRID) [PMID 25609649, 36129980]; RCOR1 (BioGRID) [PMID 34709266]; RCOR3 (BioGRID) [PMID 24981860]; RHOBTB3 (IntAct/BioGRID) [PMID 32296183]; S100A2 (BioGRID) [PMID 33961781]; SAMD1 (IntAct/BioGRID) [PMID 24981860, 26496610, 27705803, 28514442, 33961781]; SAMD13 (IntAct/BioGRID) [PMID 24981860, 27705803, 28514442, 33961781]; SFMBT1 (IntAct/BioGRID) [PMID 24981860, 27705803].
L3MBTL3 interacts with SFMBT2 (IntAct/BioGRID) [PMID 24981860, 32296183]; SKIC8 (IntAct/BioGRID) [PMID 24981860]; SNCA (IntAct) [PMID 32814053]; SNRPB (IntAct/BioGRID) [PMID 25416956]; SOD1 (IntAct) [PMID 32814053]; SOX2 (BioGRID) [PMID 30442713]; SOX5 (IntAct/BioGRID) [PMID 35140242]; SP100 (IntAct/BioGRID) [PMID 25416956]; SPANXN2 (IntAct/BioGRID) [PMID 32296183]; SUFU (IntAct/BioGRID) [PMID 32296183]; SUMO1P1 (IntAct/BioGRID) [PMID 25416956]; SUZ12 (BioGRID) [PMID 27634302]; TARDBP (IntAct) [PMID 32814053]; TBC1D1 (IntAct/BioGRID) [PMID 32296183]; TCEANC (IntAct/BioGRID) [PMID 32296183]; TEAD1 (IntAct/BioGRID) [PMID 35140242]; THRA (IntAct/BioGRID) [PMID 25416956]; TOP2A (IntAct/BioGRID) [PMID 26496610]; TRAF3IP3 (IntAct/BioGRID) [PMID 32296183]; TSTD2 (IntAct/BioGRID) [PMID 26871637]; TTC19 (IntAct/BioGRID) [PMID 25416956, 32296183]; TUBA1C (IntAct/BioGRID) [PMID 27705803]; UCHL1 (IntAct) [PMID 32814053]; UQCRC1 (IntAct) [PMID 32814053]; VBP1 (IntAct) [PMID 32814053].
L3MBTL3 interacts with XPO1 (IntAct/BioGRID) [PMID 26496610]; YY1 (IntAct/BioGRID) [PMID 35140242]; ZCWPW1 (IntAct/BioGRID) [PMID 26871637]; ZMYM2 (BioGRID) [PMID 32891193]; ZNF330 (BioGRID) [PMID 34079125]; ZNF76 (IntAct/BioGRID) [PMID 32296183].